Organism: Mus musculus
Source: miEAA, miRWalk GO mature

microRNAs (13):
- mmu-miR-19b-3p
- mmu-miR-17-5p
- mmu-miR-301b-3p
- mmu-miR-340-5p
- mmu-miR-9-5p
- mmu-let-7b-5p
- mmu-miR-324-3p
- mmu-miR-15a-5p
- mmu-miR-24-3p
- mmu-miR-124-3p
- mmu-miR-26a-5p
- mmu-miR-136-5p
- mmu-miR-181a-5p

microRNA set: GO0007202 activation of phospholipase c activity
